Relations of Homo sapiens WDR46 in curated interaction databases, through Pathway Commons

WDR46 interacts with AATF (BioGRID) [PMID 31363146]; ADARB1 (BioGRID) [PMID 33961781]; ANAPC15 (BioGRID) [PMID 33961781]; APEX1 (BioGRID) [PMID 28986522]; ATP1A1 (BioGRID) [PMID 35681168]; BIRC3 (BioGRID) [PMID 30948266]; BOP1 (BioGRID) [PMID 28514442, 33961781]; BRIX1 (BioGRID) [PMID 28514442, 33961781]; BUD13 (BioGRID) [PMID 28514442, 33961781]; CANX (IntAct/BioGRID) [PMID 30021884]; CCDC137 (BioGRID) [PMID 28514442, 33961781]; CCT2 (BioGRID) [PMID 33961781]; CCT3 (BioGRID) [PMID 28514442]; CCT7 (BioGRID) [PMID 28514442, 33961781]; CDK13 (BioGRID) [PMID 28514442]; CEBPZ (BioGRID) [PMID 24981860, 28514442, 33961781]; CERK (IntAct/BioGRID) [PMID 26496610]; CFAP141 (BioGRID) [PMID 33961781]; CKAP2 (BioGRID) [PMID 33961781]; CSNK2A2 (IntAct/BioGRID) [PMID 26496610]; CTCFL (BioGRID) [PMID 33961781]; DCAF1 (BioGRID) [PMID 28514442, 33961781]; DDX10 (BioGRID) [PMID 28514442]; DDX21 (BioGRID) [PMID 28514442, 33961781]; DDX24 (BioGRID) [PMID 28514442, 33961781].
WDR46 interacts with DDX27 (BioGRID) [PMID 28514442, 33961781]; DDX31 (BioGRID) [PMID 28514442, 33961781]; DDX56 (BioGRID) [PMID 28514442]; DHX30 (BioGRID) [PMID 28514442, 33961781]; DKC1 (BioGRID) [PMID 28514442, 33961781]; DPM2 (BioGRID) [PMID 33961781]; EBNA1BP2 (BioGRID) [PMID 28514442, 33961781]; ELAVL2 (BioGRID) [PMID 28514442, 33961781]; EXOSC2 (IntAct/BioGRID) [PMID 26496610]; FARS2 (BioGRID) [PMID 33961781]; FBL (BioGRID) [PMID 34079125]; FGF13 (BioGRID) [PMID 33961781]; FGFBP1 (BioGRID) [PMID 33961781]; FHIP1B (IntAct) [PMID 34882091]; FOXA1 (BioGRID) [PMID 27926873]; FTSJ3 (BioGRID) [PMID 28514442, 33961781]; GAGE2D (BioGRID) [PMID 33961781]; GAGE8 (BioGRID) [PMID 33961781]; GAR1 (BioGRID) [PMID 28514442]; GLYR1 (BioGRID) [PMID 28514442, 33961781]; GNL2 (BioGRID) [PMID 24981860, 28514442, 33961781]; GTPBP4 (BioGRID) [PMID 28514442]; H1-6 (BioGRID) [PMID 28514442, 33961781]; H2AJ (BioGRID) [PMID 33961781]; HNF1A (BIND) [PMID 14988562].
WDR46 interacts with HNF4A (BIND) [PMID 14988562]; HP1BP3 (BioGRID) [PMID 28514442, 33961781]; IFI16 (IntAct/BioGRID) [PMID 25665578, 25693804]; IMP4 (BioGRID) [PMID 28514442, 33961781]; JAK3 (IntAct/BioGRID) [PMID 26496610]; JUN (IntAct) [PMID 25609649]; KIF14 (BioGRID) [PMID 31586073]; KIFC1 (BioGRID) [PMID 24981860]; KNOP1 (BioGRID) [PMID 28514442, 33961781]; KRR1 (BioGRID) [PMID 24981860]; KRTAP19-7 (BioGRID) [PMID 33961781]; LARP1B (BioGRID) [PMID 28514442, 33961781]; LINC02910 (BioGRID) [PMID 33961781]; LLPH (BioGRID) [PMID 33961781]; MARK2 (IntAct/BioGRID) [PMID 26496610]; MAX (BIND) [PMID 12808131]; MKI67 (IntAct/BioGRID) [PMID 26949251]; MKNK2 (IntAct/BioGRID) [PMID 26496610]; MRPS10 (BioGRID) [PMID 24981860]; MYC (BIND/BioGRID) [PMID 12808131, 29467282, 36424410]; NCL (BioGRID) [PMID 28514442]; NDC80 (BioGRID) [PMID 33961781]; NGDN (BioGRID) [PMID 28514442]; NIP7 (BioGRID) [PMID 33961781]; NKRF (BioGRID) [PMID 33961781].
WDR46 interacts with NMNAT1 (BioGRID) [PMID 28514442, 33961781]; NOC3L (BioGRID) [PMID 28514442, 33961781]; NOL10 (BioGRID) [PMID 28514442]; NOL6 (BioGRID) [PMID 28514442, 33961781]; NOP2 (BioGRID) [PMID 28514442, 33961781]; NR2C2 (BioGRID) [PMID 30463901]; NSA2 (BioGRID) [PMID 28514442]; NSD2 (BioGRID) [PMID 28514442, 33961781]; NVL (BioGRID) [PMID 33961781]; OBSL1 (BioGRID) [PMID 24711643]; PAK1IP1 (BioGRID) [PMID 28514442]; PLEKHA4 (BioGRID) [PMID 31091453]; POP1 (BioGRID) [PMID 28514442, 33961781]; PPAN (BioGRID) [PMID 24981860, 28514442]; PRC1 (BioGRID) [PMID 31586073]; PRKN (BioGRID) [PMID 35509820]; PRKRA (BioGRID) [PMID 28514442, 33961781]; PUM3 (BioGRID) [PMID 26344197, 28514442, 33961781]; PURA (BioGRID) [PMID 28514442, 33961781]; RAP1B (BioGRID) [PMID 33961781]; RBM28 (BioGRID) [PMID 24981860, 28514442, 33961781]; RBM34 (BioGRID) [PMID 28514442, 33961781]; RBM5 (BioGRID) [PMID 28514442]; RBMX2 (BioGRID) [PMID 28514442, 33961781]; REPIN1 (BioGRID) [PMID 24981860].
WDR46 interacts with REXO4 (BioGRID) [PMID 24981860, 28514442, 33961781]; RNF2 (BioGRID) [PMID 24457600]; RPL10A (BioGRID) [PMID 28514442]; RPL26L1 (BioGRID) [PMID 28514442, 33961781]; RPL32 (BioGRID) [PMID 28514442, 33961781]; RPL35 (BioGRID) [PMID 24981860]; RPL37A (BioGRID) [PMID 28514442]; RPL7A (BioGRID) [PMID 33961781]; RPS13 (BioGRID) [PMID 28514442]; RPS3A (BioGRID) [PMID 28514442, 33961781]; RPS6 (BioGRID) [PMID 33961781]; RRP12 (BioGRID) [PMID 24981860]; RRP15 (BioGRID) [PMID 28514442, 33961781]; RRP1B (IntAct) [PMID 20926688]; RRP7A (BioGRID) [PMID 28514442, 33961781]; RRP8 (BioGRID) [PMID 28514442, 33961781]; RRS1 (BioGRID) [PMID 28514442, 33961781]; RSBN1 (BioGRID) [PMID 28514442, 33961781]; RSL1D1 (BioGRID) [PMID 33961781]; RSL24D1 (BioGRID) [PMID 28514442, 33961781]; SERF2 (BioGRID) [PMID 33961781]; SET (IntAct/BioGRID) [PMID 24981860]; SIRT7 (BioGRID) [PMID 22586326]; SOX2 (BioGRID) [PMID 34732716]; SRP72 (BioGRID) [PMID 28514442, 33961781].
WDR46 interacts with SRSF5 (BioGRID) [PMID 33961781]; SRSF6 (BioGRID) [PMID 33961781]; STAU1 (BioGRID) [PMID 28514442, 29395067, 33961781, 36232890]; STAU2 (BioGRID) [PMID 28514442, 33961781]; SUMO1 (BioGRID) [PMID 33961781]; TAF1 (BIND) [PMID 12808131]; TARBP2 (BioGRID) [PMID 28514442]; TENT4B (BioGRID) [PMID 28514442, 33961781]; TFAM (BioGRID) [PMID 24981860]; TMEM14B (BioGRID) [PMID 33961781]; TMSB4Y (BioGRID) [PMID 33961781]; TRIM25 (BioGRID) [PMID 29117863]; TRIM28 (BioGRID) [PMID 29955894]; TRIM67 (BioGRID) [PMID 36215168]; TRIM71 (BioGRID) [PMID 28514442, 33961781]; TSPYL1 (BioGRID) [PMID 24981860]; TTF1 (BioGRID) [PMID 28514442, 33961781]; TUBB2B (BioGRID) [PMID 33961781]; UPF1 (BioGRID) [PMID 28514442, 33961781]; UQCR11 (BioGRID) [PMID 33961781]; UTP3 (BioGRID) [PMID 28514442]; WDR43 (BioGRID) [PMID 28514442, 33961781]; YBX3 (BioGRID) [PMID 33961781]; YTHDC2 (BioGRID) [PMID 28514442, 33961781]; ZBTB44 (BioGRID) [PMID 33961781].
WDR46 interacts with ZC3HAV1 (BioGRID) [PMID 28514442, 33961781]; ZCCHC3 (BioGRID) [PMID 28514442, 33961781]; ZFP37 (BioGRID) [PMID 28514442, 33961781]; ZKSCAN8 (BioGRID) [PMID 28514442, 33961781]; ZNF184 (BioGRID) [PMID 28514442, 33961781]; ZNF22 (BioGRID) [PMID 28514442, 33961781]; ZNF317 (BioGRID) [PMID 28514442, 33961781]; ZNF483 (BioGRID) [PMID 28514442]; ZNF512 (BioGRID) [PMID 28514442, 33961781]; ZNF629 (BioGRID) [PMID 28514442, 33961781]; ZNF668 (BioGRID) [PMID 28514442, 33961781]; ZNF677 (BioGRID) [PMID 33961781]; ZNF770 (BioGRID) [PMID 28514442, 33961781]; ZNF777 (BioGRID) [PMID 28514442, 33961781]; ZRANB1 (BioGRID) [PMID 35944360].